Gene set: pigment granule transport
Species: Homo sapiens
Database: Harmonizome dataset GO Biological Process Annotations 2015
Description: The directed movement of pigment granules into, out of or within a cell, or between cells, by means of some agent such as a transporter or pore. (Gene Ontology, GO_0051904)
Link: http://amigo.geneontology.org/amigo/term/GO:0051904
Set type: biological process

Genes (24):
- DCTN2 (dynactin subunit 2)
- RAB27B (RAB27B, member RAS oncogene family)
- BBS5 (Bardet-Biedl syndrome 5)
- GPR143 (G protein-coupled receptor 143)
- BLOC1S3 (biogenesis of lysosomal organelles complex 1 subunit 3)
- RAB25 (RAB25, member RAS oncogene family)
- MAP2K1 (mitogen-activated protein kinase kinase 1)
- BLOC1S6 (biogenesis of lysosomal organelles complex 1 subunit 6)
- MYO5A (myosin VA)
- BBS7 (Bardet-Biedl syndrome 7)
- RAB27A (RAB27A, member RAS oncogene family)
- BBS4 (Bardet-Biedl syndrome 4)
- MYO7A (myosin VIIA)
- ASIP (agouti signaling protein)
- RAB11B (RAB11B, member RAS oncogene family)
- ARL6 (ARF like GTPase 6)
- BBS2 (Bardet-Biedl syndrome 2)
- RAB17 (RAB17, member RAS oncogene family)
- BLOC1S5 (biogenesis of lysosomal organelles complex 1 subunit 5)
- RAB11A (RAB11A, member RAS oncogene family)
- MKKS (MKKS centrosomal shuttling protein)
- DCTN1 (dynactin subunit 1)
- MREG (melanoregulin)
- RAB1A (RAB1A, member RAS oncogene family)
